L-type voltage-gated calcium channel complex
Xenopus tropicalis, Gene Ontology annotations

A type of voltage-dependent calcium channel responsible for excitation-contraction coupling of skeletal, smooth, and cardiac muscle. 'L' stands for 'long-lasting' referring to the length of activation.

Identifier: GO:1990454
Parent terms: is a voltage-gated calcium channel complex; part of T-tubule
Aspect: cellular component
Evidence codes: IBA biological aspect of ancestor

Genes annotated directly (3):
- cacng6 (calcium channel, voltage-dependent, gamma subunit 6): part of, IBA
- cacna2d1 (calcium channel, voltage-dependent, alpha 2/delta subunit 1): part of, IBA
- cacng1 (calcium channel, voltage-dependent, gamma subunit 1): part of, IBA
